Organism: Homo sapiens
Source: GenCC gene-disease validity submissions

Genes (1):
- SPECC1L (sperm antigen with calponin homology and coiled-coil domains 1 like): moderate (autosomal dominant, Ambry Genetics); definitive (autosomal dominant, Illumina) PMID:21703590 PMID:25357034; supportive (autosomal dominant, Orphanet) PMID:26111080

Disease: hypertelorism, Teebi type
Identifier: MONDO:0007780
